Organism: Arabidopsis thaliana
Source: Gene Ontology annotations
Aspect: biological process
Evidence codes: IEP expression pattern; IMP mutant phenotype

Genes annotated directly (3):
- FVE (Transducin family protein / WD-40 repeat family protein): acts upstream of or within, IMP PMID:32392578 | involved in, IEP PMID:32392578
- REF6 (relative of early flowering 6): acts upstream of or within, IMP PMID:32392578 | involved in, IEP PMID:32392578
- FLD (protein FLOWERING locus D-like protein): acts upstream of or within, IMP PMID:32392578 | involved in, IEP PMID:32392578

GO term: response to diterpene
Any process that results in a change in state or activity of a cell or an organism (in terms of movement, secretion, enzyme production, gene expression, etc.) as a result of a diterpene stimulus.
Identifier: GO:1904629
Parent terms: is a response to lipid
